Organism: Sus scrofa
Source: Gene Ontology annotations
Aspect: biological process
Evidence codes: ISS sequence or structural similarity

Genes annotated directly (1):
- STAT3 (signal transducer and activator of transcription 3): involved in, ISS

Further genes annotated to more specific terms (9):
CRB2 DZANK1 NRL PROM1 RDH13 RP1 SAMD7 SOX9 TH

GO term: eye photoreceptor cell differentiation
The process in which a relatively unspecialized cell acquires the specialized features of a photoreceptor cell, as found in the eye, the primary visual organ of most organisms.
Identifier: GO:0001754
Parent terms: is a photoreceptor cell differentiation; part of eye morphogenesis
Child terms with annotated genes: eye photoreceptor cell development (7); camera-type eye photoreceptor cell differentiation (6)
